PLAGL1 (PLAG1 like zinc finger 1)
Homo sapiens, ChEA3 tissue library, heart

Content: genes co-expressed with the factor in samples of this tissue

Co-expressed genes (300):
SH3YL1 ARL10 TRANK1 CDK19 ASXL1 CCNG2 TBX18 MAML2 ATP7B ULK2 N4BP1 HGSNAT TTC3 ZC3HAV1L TCAF1 ATRN ARHGEF3 FBXW2 COL14A1 FAM120B WNT2B ZNF827 COL3A1 SLC26A2 CTDSP2
FBXO7 LEPROT ADGRA2 RGL1 RBMS1 ENTPD5 CHD3 SEC31A RAB22A ARHGAP21 FKBP9 FAM156A EEF1AKMT3 RPL32P3 ARHGEF10 IFNAR1 SPIDR RCOR1 POGLUT3 MTMR11 SEC16A XPNPEP1 TTC14 APPBP2 MAP3K12
ZNF224 KLHL9 DCAF7 TBC1D9 NPHP3 MAP4K4 WWTR1 OGT ARNT TRIM38 TTLL3 GLG1 HPS4 NIPAL2 NHLRC3 ARID4B YME1L1 MSL1 ZNF395 SGCE KIF3B NR2C2 STX16 ISLR ZNF469
STON1 KDM4C MFAP4 BTBD7 SLC35E2B PCDHGB4 ZNF862 RBM43 VIRMA DYNC1I2 KIRREL1 PARD3B ZCCHC14 SUFU DZIP1 SOS1 SPAG9 MBTPS2 RNF170 AKAP10 MBTPS1 VHL SCARB2 COL27A1 SNAI2
RARS2 ZNHIT6 ZNF841 SLC35D1 OGG1 PRRC1 KCTD7 ERMARD SLC36A1 WIPF2 RYK CLEC11A TBC1D20 PIGG CAPN7 RRBP1 KMT2E USP40 TSHZ3 TMEM39A RNASEL LAMB1 GPATCH8 ANTXR1 TMEM131
ANAPC5 MED23 GOLGA8A SARAF ZFC3H1 CD164 SNX30 NFYA MEST FKTN UTP14C LATS1 C1QTNF6 FBXL2 NID1 SEC23IP NR2F2 SCAF11 XXBAC-B562F10.11 STAT6 ANGPTL6 CAPN6 ZNF532 TCTN1 TBC1D5
UBP1 ZSCAN30 PCDHB18P IRAK4 RBM33 EVC ZNF229 TMTC2 SON TCF12 ZNF226 NEK6 TNS3 FKBP15 YEATS2 NSD3 GLT8D2 COL5A1 VPS41 AHSA2P HDLBP DHX8 GNAI1 RSPRY1 IL10RB
ATXN1 OAT EXOC1 SNX1 PRR3 ARHGEF7 VPS39 RUFY3 SEPTIN8 ZC3H7A LUM TM9SF4 GSTA4 TDO2 SERTAD2 SCD5 ZSCAN26 MYO9B SLC23A2 KCTD18 KLHL20 USP4 RBM23 ATP9A TSPAN5
OLFML1 CBFA2T2 CHD2 CTSO NOL8 RNF145 ZNF618 STX7 CUL7 VPS54 FARP2 DDX42 PLXNB2 TNRC6A HBP1 NKTR APPL2 SLIT3 PTGES PCDHGB7 SEC24B JOSD1 SPTLC2 WDR91 PJA2
SMG6 NYNRIN TTC8 EPB41L2 ENDOV KSR1 TTC17 FMNL3 SESTD1 ALG9 APP OSR1 HSPG2 RUFY2 CNPY4 FAM171A1 CLDN15 MARVELD1 HP1BP3 ARHGAP32 CREB3L2 UBXN7 TCEAL4 VPS4B KHDC1
ASAP2 SSR1 CTR9 FNBP1 CD248 ZFYVE1 CDC42EP5 UBE2H GSTA1 SMAD3 NAPB FMR1 NAPEPLD PCYOX1 SIPA1L1 RNF111 ERC1 SLC24A1 IP6K1 NEK1 KMT5B CDK13 DMTF1 PRR15L ATP11B
CRTAP SEC24D ZNF318 PRP4K WWC2 CEP164 WDR48 PLS3 LGALS2 SKI UPF3A GPX8 PARP4 ZNF251 CCDC6 KIAA0753 DCAF10 SPIN1 BACE1 COBLL1 EGFR ZFP28 DUSP11 CLINT1 IPO8
